# defense response

Organism: Arabidopsis thaliana
Source: Gene Ontology annotations
Aspect: biological process
Further genes annotated only to more specific terms: 887
Evidence codes: IBA biological aspect of ancestor; IDA direct assay; IEA electronic annotation; IEP expression pattern; IGI genetic interaction; IMP mutant phenotype; ISS sequence or structural similarity; NAS non-traceable author statement; TAS traceable author statement

Reactions, triggered in response to the presence of a foreign body or the occurrence of an injury, which result in restriction of damage to the organism attacked or prevention/recovery from the infection caused by the attack.

Genes annotated directly (151):
- WRR4: acts upstream of or within, IEP PMID:31568832 | involved in, IEA
- PUB24: acts upstream of or within, IGI with PUB23, PUB22 PMID:18771922
- UGT76B1: acts upstream of or within, IMP PMID:22080599
- LecRK-I.9 (Concanavalin A-like lectin protein kinase family protein): acts upstream of or within, IMP PMID:29180381
- LCR80: acts upstream of or within, ISS PMID:18674922
- AT5G26610: acts upstream of or within, IEP PMID:31568832
- COI1: acts upstream of or within, TAS PMID:9582125
- TI2: acts upstream of or within, TAS PMID:12694291 | involved in, IEA
- RPP5: acts upstream of or within, TAS PMID:10559437; TAS PMID:9212464 | involved in, IEA
- AT5G23820: acts upstream of or within, IMP PMID:23903439
- UPI: acts upstream of or within, ISS PMID:18674922
- DAR4: acts upstream of or within, IMP PMID:20444230 | involved in, IEA
- SUMM2: acts upstream of or within, IGI with MEK1, MKK2 PMID:22423965; IGI with MEK1, MKK2 PMID:22643122
- LOX4: acts upstream of or within, TAS PMID:9232884
- OCP3: acts upstream of or within, IMP PMID:15923348
- RPP1: acts upstream of or within, TAS PMID:9811793 | involved in, IDA PMID:38480885; IEA
- ADT4: acts upstream of or within, IEP PMID:31568832
- EDS5: acts upstream of or within, TAS PMID:11826312
- PRXCB: acts upstream of or within, IMP PMID:22319074
- IQD1: acts upstream of or within, IMP PMID:15960618
- AT1G58420 (Uncharacterized conserved protein UCP031279): acts upstream of or within, IEP PMID:31568832
- AT2G41060: acts upstream of or within, IMP PMID:18705666 | involved in, IEA
- AT3G46860: acts upstream of or within, ISS PMID:18674922
- DND1: acts upstream of or within, TAS PMID:10900264
- AT3G44630: acts upstream of or within, TAS PMID:9395402 | involved in, IEA
- AT4G19530: acts upstream of or within, IEP PMID:31568832 | involved in, IEA
- RPM1: acts upstream of or within, TAS PMID:7638602 | involved in, IEA
- EXO70B1: acts upstream of or within, IDA PMID:31555308
- CYP71A12: involved in, NAS PMID:31511315
- PDF1.4: acts upstream of or within, ISS PMID:18674922 | involved in, IEA; IBA
- AAP3: acts upstream of or within, IEP PMID:31568832
- RPP8: acts upstream of or within, TAS PMID:9811794
- SGT1A: acts upstream of or within, IMP PMID:16619029 | involved in, IEA
- PDF1.3: acts upstream of or within, ISS PMID:18674922 | involved in, IEA; IBA
- RBOHD: acts upstream of or within, IMP PMID:11756663 | involved in, IEA
- AT1G63730 (Disease resistance protein (TIR-NBS-LRR class) family): acts upstream of or within, TAS PMID:10559437 | involved in, IEA
- UBA2A: acts upstream of or within, IMP PMID:18705666 | involved in, IEA
- PDF1.5 (plant defensin 1.5): acts upstream of or within, ISS PMID:18674922 | involved in, IEA; IBA
- AT5G24980: acts upstream of or within, IEP PMID:31568832
- RBOHB (respiratory burst oxidase-like protein): acts upstream of or within, TAS PMID:9490748; TAS PMID:9628030 | involved in, IEA
- MYC4: acts upstream of or within, IMP PMID:21335373
- GSTF8: acts upstream of or within, IEP PMID:10571852
- AT1G73050: acts upstream of or within, TAS PMID:10198113
- HSP81-2: acts upstream of or within, IMP PMID:14592967
- AtIPCS2: acts upstream of or within, IEP PMID:31568832
- VSP1: acts upstream of or within, IEP PMID:11982938 | involved in, IBA
- CRK23: acts upstream of or within, TAS PMID:11135117 | involved in, IEA
- LOX1: acts upstream of or within, TAS PMID:7506426
- CYP71A13: involved in, NAS PMID:31511315
- AT1G19230: acts upstream of or within, TAS PMID:9628030 | involved in, IEA
- WAKL10: acts upstream of or within, IEP PMID:20126659 | involved in, IBA
- PBS3: acts upstream of or within, IMP PMID:10224270
- CYP82C2: acts upstream of or within, IMP PMID:26352477
- GONST1: acts upstream of or within, IEP PMID:31568832
- PDF1.2b: acts upstream of or within, ISS PMID:18674922 | involved in, IEA; IBA
- AT1G47370: involved in, IMP PMID:35597242; IDA PMID:38480885; IBA
- AT1G12660: acts upstream of or within, ISS PMID:18674922
- CRK4 (cysteine-rich RLK (RECEPTOR-like protein kinase) 4): acts upstream of or within, TAS PMID:11135117
- SNC4: acts upstream of or within, IMP PMID:20508139
- LCR59: acts upstream of or within, ISS PMID:18674922
- MOS6: acts upstream of or within, IMP PMID:15964279
- GSTU4: involved in, NAS PMID:31511315
- RPS5 (Disease resistance protein (CC-NBS-LRR class) family): acts upstream of or within, TAS PMID:11846877; IMP PMID:22331412; IMP PMID:9724691
- LYK3: acts upstream of or within, IMP PMID:24639336
- AT3G44670 (Disease resistance protein (TIR-NBS-LRR class) family): acts upstream of or within, TAS PMID:9811793 | involved in, IEA
- RPS4: acts upstream of or within, TAS PMID:10571887; TAS PMID:9395402 | involved in, IEA
- PAD3: acts upstream of or within, IMP PMID:20023151 | involved in, NAS PMID:31511315
- PAL3 (phenyl alanine ammonia-lyase 3): acts upstream of or within, TAS PMID:7888622
- RBOHA: acts upstream of or within, TAS PMID:9628030 | involved in, IEA
- CEV1: acts upstream of or within, TAS PMID:16255250
- MLO12: acts upstream of or within, IMP PMID:20023151 | involved in, IEA
- ACBP3: acts upstream of or within, IEP PMID:21670223
- MBP1: acts upstream of or within, TAS PMID:11678272
- LCR66: acts upstream of or within, ISS PMID:18674922 | involved in, IEA; IBA
- LHT1 (lysine histidine transporter 1): acts upstream of or within, IEP PMID:31568832
- AT3G03040: acts upstream of or within, IMP PMID:27462337
- AT2G15010: acts upstream of or within, ISS PMID:18674922 | involved in, IEA
- PROPEP3: acts upstream of or within, IEP PMID:17566109
- PDF2.1: acts upstream of or within, ISS PMID:18674922 | involved in, IEA; IBA
- ATS1: acts upstream of or within, TAS PMID:16956885
- AT2G32140: involved in, IDA PMID:38480885; IBA
- PBS1: acts upstream of or within, TAS PMID:11359614
- ETR1: acts upstream of or within, TAS PMID:16255250
- HOL1: involved in, IMP PMID:19419967
- RPP4: acts upstream of or within, TAS PMID:11846877 | involved in, IEA
- AT5G18370: acts upstream of or within, TAS PMID:10559437 | involved in, IEA
- ATL2: acts upstream of or within, IDA PMID:10480382
- DCP1: acts upstream of or within, IDA PMID:26713351; IDA PMID:26889008
- AT5G44568: acts upstream of or within, IDA PMID:31001913
- PYL1: acts upstream of or within, IEP PMID:31568832
- MYC3: acts upstream of or within, IMP PMID:21335373
- PRXCA: acts upstream of or within, IMP PMID:22319074
- AT3G15010: acts upstream of or within, IMP PMID:18705666
- PDF1.2: acts upstream of or within, TAS PMID:9869413 | involved in, IEA; IBA
- AT1G03440: acts upstream of or within, IEP PMID:31568832
- MBP2: acts upstream of or within, TAS PMID:11678272
- ECS1: acts upstream of or within, IEP PMID:8018872
- 5-FCL: acts upstream of or within, IEP PMID:31568832
- PUB22: acts upstream of or within, IGI with PUB23, PUB24 PMID:18771922
- NDR1: acts upstream of or within, TAS PMID:9395402
- PAL2: acts upstream of or within, TAS PMID:7888622
- CYP79B2: acts upstream of or within, IMP PMID:20023151; IEP PMID:31568832 | involved in, NAS PMID:31511315
- LOX3: acts upstream of or within, TAS PMID:9232884
- WHY1: acts upstream of or within, TAS PMID:15708347 | involved in, IEA
- AT1G22890: acts upstream of or within, IDA PMID:31001913
- CNGC12: acts upstream of or within, IGI with CNGC11 PMID:11439131 | involved in, IBA
- AT4G07990: acts upstream of or within, IEP PMID:31568832
- ERF1: acts upstream of or within, IMP PMID:12509529
- WRKY72: acts upstream of or within, IMP PMID:20409007 | involved in, IBA
- AOS: acts upstream of or within, TAS PMID:16255250
- AT2G38900: acts upstream of or within, ISS PMID:18674922
- CPR5: acts upstream of or within, TAS PMID:11437443 | involved in, IEA
- SOT12: acts upstream of or within, IMP PMID:20374532; IEP PMID:8639757
- ATWHY2: acts upstream of or within, TAS PMID:15708347 | involved in, IEA
- PR1: acts upstream of or within, TAS PMID:9263449
- KEG: acts upstream of or within, IMP PMID:18815384 | involved in, IEA
- RPP13: acts upstream of or within, TAS PMID:10743658 | involved in, IEA
- AT1G66090: acts upstream of or within, IEP PMID:31568832 | involved in, IEA
- LCR67: acts upstream of or within, ISS PMID:18674922 | involved in, IEA; IBA
- LCR68: acts upstream of or within, ISS PMID:18674922 | involved in, IEA; IBA
- PAL1: acts upstream of or within, IEP PMID:31568832; TAS PMID:7888622
- PDF1.2c (plant defensin 1.2C): acts upstream of or within, ISS PMID:18674922 | involved in, IEA; IBA
- PUB23: acts upstream of or within, IGI with PUB24, PUB22 PMID:18771922
- RBOH F: acts upstream of or within, IMP PMID:11756663 | involved in, IEA
- AT1G66100: acts upstream of or within, ISS PMID:18674922 | involved in, IEA
- THI2.2 (thionin 2.2): acts upstream of or within, ISS PMID:18674922 | involved in, IEA
- SDR1 (NAD(P)-binding Rossmann-fold superfamily protein): acts upstream of or within, IMP PMID:18599651
- CRK20: acts upstream of or within, TAS PMID:11135117
- LCR69: acts upstream of or within, ISS PMID:18674922 | involved in, IEA; IBA
- PBS2 (cysteine and histidine-rich domain-containing protein RAR1): acts upstream of or within, TAS PMID:10571178
- ADT5: acts upstream of or within, IEP PMID:31568832
- SSI2: acts upstream of or within, IMP PMID:11481500 | involved in, IBA
- SYP121: acts upstream of or within, TAS PMID:16255250
- RPS2: acts upstream of or within, TAS PMID:11333251; TAS PMID:8091210
- WHY3: acts upstream of or within, TAS PMID:15708347 | involved in, IEA
- AT3G50020: acts upstream of or within, ISS PMID:18674922
- RHD2 (NADPH/respiratory burst oxidase protein D): acts upstream of or within, TAS PMID:9628030 | involved in, IEA
- TI1: acts upstream of or within, TAS PMID:12694291 | involved in, IEA
- ATR1: involved in, NAS PMID:31511315
- PHT4;5: acts upstream of or within, IEP PMID:31568832
- CYP79B3: acts upstream of or within, IMP PMID:20023151
- PDF2.5: acts upstream of or within, ISS PMID:18674922 | involved in, IEA; IBA
- THI2.1: acts upstream of or within, IEP PMID:8552715; IMP PMID:9144959 | involved in, IEA
- BSMT1: acts upstream of or within, IEP PMID:14617060
- ATPXG2: acts upstream of or within, TAS PMID:16956885
- GSTF9: acts upstream of or within, IEP PMID:16538523
- AT1G12663: acts upstream of or within, ISS PMID:18674922
- CNGC11: acts upstream of or within, IGI with CNGC12 PMID:11439131 | involved in, IBA
- AT5G43570: acts upstream of or within, ISS PMID:18674922
- GSL05: acts upstream of or within, IMP PMID:20023151
- LCR72: acts upstream of or within, ISS PMID:18674922 | involved in, IEA; IBA

Genes annotated directly: involved in, IBA (69):
AT1G09665, AT1G17910, AT1G19390, AT1G55260, AT1G56233, AT1G57670, AT1G57830, AT1G57850, AT1G60320, AT1G65190, AT1G65250, AT1G67470, AT1G69730, AT2G03030, AT2G03300, AT2G13542, AT2G22941, AT2G27130, AT2G48130, AT3G22600, AT3G27835, AT3G52530, AT3G57640, AT3G57700, AT3G57710,
AT3G57720, AT3G57730, AT3G57740, AT3G57750, AT3G57760, AT3G57770, AT3G63360, AT4G11340, AT4G14815, AT4G19910, AT4G19920, AT4G19925, AT4G22212, AT4G23510, AT4G23515, AT4G29033, AT4G31100, AT4G31110, AT5G13900, AT5G32619, AT5G44910, AT5G44920, AT5G45220, ATLP-1, CNGC10,
CNGC13, CNGC3, LTPG1, LTPG2, OSM34, PP2-A5, PP2-A6, PP2-A7, PP2-A8, PR5, RFO1, TLP1, VSP2, WAKL1, WAKL2, WAKL3, WAKL4, WAKL5, WAKL6

Genes annotated directly: involved in, IEA (217):
MLO13, AT3G26470, AT5G45200, BAP1, AT1G23910, AT4G19520, BAP2, AT4G19500, AT3G44400, AT3G25510, AT5G46510, AT2G17050, TAO1, AT3G62780, AT2G28790, AT1G17600, AT3G14470, AT4G16880, AT1G14930, AT5G37490, WRKY19, AT2G24810, RRS1, AT1G69550, AT1G70880,
CSA1, AT1G58602, AT1G31540, AT4G16920, AT5G58120, AT1G58807, MLO3, AT4G28460, MLO7, AT1G30990, AT5G17680, AT5G46490, AT4G15755, MEK1, MLO9, AT5G38350, AT5G41550, AT5G48780, LAZ5, AT2G13350, MLP31, AT3G45330, AT1G72950, MLP329, AT4G36140,
AT4G25090, MLO8, MLP423, AT4G09430, AT1G14950, AT1G58410, SGT1B, AT1G27180, AT1G75050, SNC1, AT1G70860, MLO2, AT4G36150, AT1G72900, AT4G36000, AT3G48080, AT5G46260, AT5G40060, AT5G02140, AT1G72840, AT5G45520, AT5G60270, HSPRO2, LOV1, AT4G16930,
AT1G14780, AT3G46710, AT4G38670, AT5G22690, AT4G24290, AT3G14460, AT3G25505, AT4G14060, AT3G04220, AT1G24010, AT1G72910, AT1G47540, AT1G63750, AT5G46520, AT4G09435, MLP34, AT2G16870, MLP168, AT1G72870, AT2G17060, MLO1, AT2G40815, CW9, AT1G72850, MLP43,
AT3G04360, AT5G28010, AT1G72940, AT4G38660, MLP28, AT5G51630, AT4G14370, AT5G11250, AT4G19060, MLP328, AT1G58400, AT1G17610, AT1G72890, AT5G40100, AT4G18250, AT1G56520, AT5G48770, AT1G07310, AT1G57650, AT5G41540, PUB25, AT1G14940, NSL1, CAD1, AT4G09420,
PEPR2, AT3G45410, MLO14, RLM1, AT3G45810, AT2G43550, AT5G49140, AT3G51560, AT3G26450, AT5G40910, AT1G23130, AT4G01200, AT1G50180, AT5G46270, AT2G43530, AT5G45240, AT5G60280, AT1G72860, MLO6, AT4G19510, AT3G26460, AT3G55840, AT2G33320, AT4G15740, RLM3,
TTR1, AT1G59124, AT4G16900, AT5G45060, ZAR1, MLO5, AT1G59780, AT5G18350, AT2G43535, AT5G18360, RPH1, SAG101, AT5G41740, RPS6, AT5G46450, AT1G27170, MLO4, AT5G23950, MLO11, PR4, AT5G45230, AT1G63740, AT1G14960, AT1G63880, AT1G70250,
AT1G58390, AT5G40090, AT1G53350, AT5G38340, AT1G63860, AT5G60320, AT4G08450, AT3G51570, AT4G12010, AT1G70870, EDS1, AT3G46730, AT1G24000, LRR XI-23, AT4G23670, AT4G16960, AT5G41750, AT4G09360, AT5G17970, AT5G38850, PEPR1, AT1G04540, MLP165, AT1G65850, AT3G45390,
LCR17, AT1G70130, AT1G23120, MLO15, AT1G56540, SRC2, AT4G16940, HSL2, AT1G63870, AT5G28000, AT4G11170, AT5G36930, AT5G45210, AT4G23680, MLO10, AT3G16510, AT3G04210

Genes annotated directly: involved in, IBA; IEA (10):
- AT1G73620 (Pathogenesis-related thaumatin superfamily protein)
- AT1G75800 (Pathogenesis-related thaumatin superfamily protein)
- AT5G40020 (Pathogenesis-related thaumatin superfamily protein)
- TLP-3 (thaumatin-like protein 3)
- AT1G20030 (Pathogenesis-related thaumatin superfamily protein)
- AT4G18253 (receptor Serine/Threonine kinase-like protein)
- AT4G36010 (Pathogenesis-related thaumatin superfamily protein)
- AT1G77700 (Pathogenesis-related thaumatin superfamily protein)
- AT2G17860 (Pathogenesis-related thaumatin superfamily protein)
- AT5G24620 (Pathogenesis-related thaumatin superfamily protein)

Genes annotated directly: involved in, IEA; IBA (5):
- AT3G27831 (Gamma-thionin family protein)
- LCR71 (miscRNA)
- LCR73 (low-molecular-weight cysteine-rich 73)
- LCR75 (low-molecular-weight cysteine-rich 75)
- LCR76 (low-molecular-weight cysteine-rich 76)

Complexes and other annotated entities (1):
- Camalexin biosynthetic metabolon complex: involved in, NAS PMID:31511315

Identifier: GO:0006952
Synonyms: defence response; physiological defense response
Parent terms: is a response to stress
Child terms with annotated genes: defense response to insect (37); defense response to nematode (7); defense response to oomycetes (75); respiratory burst involved in defense response (5); cellular defense response (2); defense response to bacterium (442); defense response to fungus (285); defense response to virus (62); defense response by cell wall thickening (16); defense response by callose deposition (26); defense response by callose deposition in cell wall (16); defense response to other organism (447)
